MP:0006029 abnormal sclerotome morphology
Mus musculus, Enrichr library MGI Mammalian Phenotype 2017

Set type: genes associated with a phenotype

Genes (14):
Aph1a Disp1 Dmrt2 Epha2 Lfng Mdfi Mesp2 Nkx3-2 Noto Psen1 Scx Smad5 Uhrf1 Uncx
